Life stage: 382 min post first-cleavage Ce
Species: Caenorhabditis elegans
Database: WormBase development annotations
Description: The time period encompassing the 382nd minute post first cleavage at 20 Centigrade with respect to Sulston's lineage tree.
Identifier: WBls:0000493
Parent terms: is a occurrent; is a C. elegans life stage occurring during bean embryo; part of bean embryo Ce

Genes expressed at this stage: WBPaper00040986 (56):
alr-1, ama-1, attf-4, C25D7.10, C50F7.5, cdc-5L, ceh-16, ceh-21, ceh-41, ceh-43, ceh-6, cep-1, cnd-1, dhhc-10, die-1, dsl-1, egl-27, egl-5, elt-1, elt-6, eor-1, F21D5.9, fkh-4, gadr-1, ges-1,
glp-1, lin-26, lin-39, lsy-27, mab-5, madf-10, mnm-2, moe-3, myrf-2, nfyb-1, nhr-171, nhr-23, nhr-25, nhr-49, nhr-68, nhr-69, pal-1, pgp-3, pha-4, R144.3, rad-54.L2, rbm-26, saeg-2, sdz-28, sup-37,
swsn-7, tbx-8, tps-2, ttx-3, unc-130, zip-8
